Organism: Homo sapiens
Source: Harmonizome dataset Pathway Commons Protein-Protein Interactions
Set type: interacting protein
Association: protein-protein associations from low-throughput or high-throughput protein-protein interaction data
Measurement: association by data aggregation

Genes (32):
CBS CCDC158 CUL3 DAZAP2 GNAI1 GNAI2 GNAI3 GNAO1 GNB1 GNB2 GNB4 GNG10 GNG12 GNG13 GNG2 GNG3 GNG4 GNG5 GNG7 GNG8 GNGT1 GNGT2 INSC OSTM1 PPP6R3
RALBP1 TRIM23 TRIP13 UBC USHBP1 USP9X ZBED1

Gene list: GPSM1
G-protein signaling modulator 1. G-protein signaling modulators (GPSMs) play diverse functional roles through their interaction with G-protein subunits. This gene encodes a receptor-independent activator of G protein signaling, which is one of several factors that influence the basal activity of G-protein signaling systems. The protein contains seven tetratricopeptide repeats in its N-terminal half and four G-protein regulatory (GPR) motifs in its C-terminal half. Multiple alternatively spliced transcript variants encoding different isoforms have been found for this gene. [provided by RefSeq, Dec 2011] (NCBI Entrez Gene Database, 26086)
Link: http://www.ncbi.nlm.nih.gov/gene/26086
